# Hypertrophic osteoarthropathy primary or idiopathic

Organism: Homo sapiens
Source: Enrichr library Rare Diseases GeneRIF ARCHS4 Predictions
Set type: genes associated with a disease
Resource: https://www.ncbi.nlm.nih.gov/gene/about-generif

Genes (200):
MAFK, TICAM1, ICAM1, FOSL2, KHNYN, SDF4, PARVA, FN1, CHMP4B, LAMB2, ATP2B4, SNX33, C1R, SPSB1, WDR81, SEC61A1, TRAM2, TIMP2, FCGRT, RAPGEF1, ANO6, TNS1, ECE1, LRP1, OAF,
RRAS, ARHGAP31, LRP10, KANK2, PRKACA, TAOK2, STAT3, RRBP1, TMEM127, KLF9, PICALM, CTSA, MYL9, MYOF, TSPAN4, TBC1D2B, ARHGEF11, GRINA, BMP1, MINK1, METRNL, MYO1C, NFE2L1, EPAS1, MGAT1,
LMO7, PLXND1, COL5A1, CD81, NOTCH2, TMBIM1, OGDH, CEBPB, NUCB1, COL6A1, MRC2, CAPN2, ZDHHC5, TFE3, OPTN, ATP13A3, IER3, GAA, ABCD1, AHNAK, RCN3, ARHGEF10L, H6PD, HDLBP, FURIN,
AGPAT3, NAGLU, CRIM1, ENG, CNOT12, MYO9B, C1S, TLN1, TNS3, TESK1, MXRA8, TMEM63B, FLII, SPHK1, LASP1, IGFBP4, PLXNB2, RXRA, LTBP2, PPP1R12C, PDGFRB, KIFC3, BCL3, PFKFB3, EHD2,
TGOLN2, EFEMP2, CD151, OGFR, TNFRSF1A, TRIP10, EHD4, EMILIN1, SQOR, ARHGEF2, FNDC3B, WDR1, LIMS2, TSPAN9, MICAL2, SH3PXD2A, INF2, MYH9, SRC, SNX9, PXDC1, CHPF2, EHBP1L1, TPCN1, JCAD,
DDR2, COL16A1, GAS6, KIF1C, SIRPA, HEG1, MOB3C, RIPK1, TEP1, PALM2AKAP2, MMP14, MAPKAPK2, ATRN, MAN2B1, IGF2R, NDST1, TGFBR2, MAP3K6, SBNO2, ZC3H12A, SORBS3, LAMB1, SLC38A10, ZBTB47, SLC39A13,
ACSL1, CTSZ, EXT1, SQSTM1, EVC, ISY1-RAB43, LRRC32, KIF13A, NID1, ADGRA2, PPARD, ITGB1, RAB11FIP5, CAVIN1, LAMA4, EHD1, IL13RA1, DRAM1, GAK, PLAUR, SAMD4A, COL6A2, MGAT4B, TNS2, RHOQ,
ADAM9, FBN1, NEK7, GRN, ACTN1, GNS, DAB2, PLEKHM2, FLNA, LAMC1, ZSWIM8, TNIP1, CDC42BPB, MVP, TPM4, PNPLA6, TOM1, SLC12A4, LMNA, PDCD1LG2, ANXA11, NIBAN2, MAN2B2, CAST, LAMP1
